# hsa-miR-4276

Organism: Homo sapiens
Source: Harmonizome dataset TargetScan Predicted Conserved microRNA Targets
Set type: microRNA
Association: target gene-microRNA associations predicted using conserved miRNA seed sequences
Measurement: association by computational motif search

Genes (456):
DNAAF9, SORL1, CCDC169-SOHLH2, UBXN2B, TOPBP1, TBX3, AASDHPPT, SOHLH2, SDC2, ZNF461, BAG2, ELL, LENEP, ZNF280D, SRD5A3, TIMM8A, AMBN, ASPH, XRN1, WWC3, C4orf33, ERBB3, RBIS, TRNT1, MYNN,
EMC7, YPEL5, DCBLD2, CTDSPL2, TRIL, FAM3C, ZNF236, GJC1, USP6, STIL, DARS2, FPGT, ANAPC16, NAB1, LRRC46, ITPR2, PRKAA1, TOP1, TMEM258, UBQLN2, BIRC6, ZC2HC1A, C3orf52, DRAM1, RASGEF1B,
CLCN5, CAP1, ZNF239, RPS6KA3, GPRIN3, VAX2, CYRIA, TBC1D23, LSM14A, CPEB3, ITGAL, TMOD2, PBX1, CD164, MAP3K13, WIPF3, CCDC83, DNAJC8, GK, NUDT10, DENND2C, TMEM178B, C1orf116, GID4, SOWAHC,
SNCA, SOAT1, DBF4, JARID2, SIK2, TLCD2, RIPOR3, TIGIT, SLC7A2, ADRA1B, GLUL, DDI1, FBXO47, PARP8, ZBTB43, DUSP3, POLD3, APPL1, CALD1, CSTF1, MEIOC, LPCAT2, LRRFIP1, AMOT, TGS1,
AGL, GLCE, VMA21, NUP153, RB1, RICTOR, ZEB2, RPS6KB1, PARVA, RILPL2, TBL1X, MBD6, CDYL, PDPR, TESK1, ARHGEF37, TOMM20, ZSCAN25, NEK9, UBXN4, FOXP2, PRDM10, CDC27, AGFG1, WBP1L,
RETREG3, GPANK1, CYYR1, TAF9B, BNC2, HHLA2, BCL7B, ESYT2, ZBTB8A, TMEM260, SEMA6A, WDR37, B3GNT5, SPOCK1, TANC2, PPARGC1A, ABCE1, MOB1B, B4GALT6, ZKSCAN2, USP47, UBQLN1, NTRK3, EXTL2, GRM5,
SIAH1, NFIB, HECW2, EOGT, MED12L, NFYB, GOLPH3L, HSPB7, CSMD3, MSI1, ADGRG6, COX6C, EYA4, AEBP2, AASS, CALCR, B4GALT5, PAPOLG, ADAM12, CAND1, PHKB, OSBPL11, TGM2, DNAJB4, BTBD3,
ZPLD1, FBXO32, COL15A1, ESYT1, PON2, ATP6V1A, OBI1, CDKN1B, RIOX2, SESTD1, STK38L, NAA15, SP3, TSPAN5, TNKS2, TGFA, MTMR12, TCP11L1, DDX3X, XPO4, C8orf44-SGK3, CCT6A, C1GALT1, SGK3, KIF3B,
PACRGL, MTCL3, CRTC3, MAP3K2, HOXC8, UBAP2L, EYA1, PLCE1, LMNB2, DLG2, HS2ST1, DHDDS, TMEM150C, LAMA4, LRP2, ATP6AP2, UBE3B, QTRT2, FXR1, USP7, THBS1, SOX6, KTN1, ALDH1A3, MNT,
MXRA7, KITLG, TMEM151B, CUL5, ORAI3, RNF111, IL6ST, PRNP, LPP, C6orf62, SCAMP1, GABRR1, TOMM70, ITSN2, ANK3, DNAJC16, ZNF662, SH2B3, TMEM54, AGO4, PABIR1, GPR155, IGF1, PTGFRN, SOX9,
NPNT, CCKBR, ARF1, FGD6, CDADC1, RFWD3, QKI, NR1D2, BAZ2B, STX3, JMY, ZFYVE26, ADAMTS6, MRAS, OSGIN2, SOX5, STARD7, AP4E1, RPGRIP1L, FOXK2, PRDM7, IFNAR1, CEBPG, RAI1, CBLL1,
WNT1, ARPP21, TGFBR1, EIF4G2, PCDH10, BLOC1S5, SMAGP, USP8, VSIG10, CFAP263, UHRF1, FKTN, NCOR1, BCAP29, VCF1, UBE2Z, MACROD2, KMT5A, BCLAF3, MYSM1, ETNK1, COL2A1, ZKSCAN8, LRTOMT, KCTD21,
ADAMTSL3, APBA1, UBE2D3, TRAK1, TET2, CREBZF, TANC1, GATA3, ZC3H12B, PAX6, DERL1, MATCAP1, IPO5, LIN7C, HMGXB4, BCL7A, ITGA11, RALGPS1, EFNA5, ADAMTS19, TEAD1, CLTC, VCPIP1, ENAH, ANTXR2,
KMT2C, EMILIN2, GREM2, MRTFB, UCK1, CYTH3, DSTN, AKT3, NSFL1C, CUX2, GPATCH8, ZNF654, ELOVL6, CALU, VAT1, DSC2, GPR137C, NAV2, CECR2, TRIM3, KLF12, KDM5B, FMR1, STK4, NOVA1,
SIX4, TENT4B, FAM124A, SOX4, HAUS5, SLC7A14, PRP4K, ZFAND5, SCARB2, SBF2, SGMS2, ZNF346, NEK7, FOXK1, NNAT, GPR180, RORA, FBXW7, PPARD, PRR11, SLC38A1, ABLIM3, MTF1, LCOR, BRD3,
MAFG, NRARP, DCLRE1B, DPP9, ZHX3, AAK1, USF3, DCX, PRICKLE2, GPR12, FAM120C, SBNO1, ADAT2, MACC1, EIF4B, GPX8, ALS2, CFAP418, SREK1IP1, CDC14B, TOR1AIP2, PRPF40A, DCUN1D5, CPEB4, RUBCN,
C5orf24, CBL, KIAA0232, AP1G1, ARHGEF17, CTTNBP2NL, PURB, ZNF618, FOXN3, SAMTOR, RIT1, HOOK3, VANGL1, CLDN1, TET3, STRN, SMIM12, VANGL2, GNAI2, NFIA, NPTX1, CANX, EPB41L1, MXD1, ADAMTS5,
SOCS4, IGF2BP1, TNRC6C, ATP11A, HLF, SOCS7, PTGR3, GATAD2B, TNRC6B, RIMS3, SENP5, MAF, SYNPO2, ULK2, RC3H1, PGM2L1, ETV1, DRP2, ANKRD52, INO80D, MBNL3, SLC25A53, STYX, ONECUT2, PEAK1,
ATXN1L, TRIM2, BAZ2A, KIAA0930, IKZF2, GPC6

Link: http://www.targetscan.org/cgi-bin/targetscan/vert_70/targetscan.cgi?mirg=hsa-miR-4276
